Organism: Caenorhabditis elegans
Source: Gene Ontology annotations
Aspect: molecular function
Evidence codes: IBA biological aspect of ancestor; IEA electronic annotation; ISS sequence or structural similarity

Genes annotated directly (5):
- trt-1 (Telomerase reverse transcriptase): enables, IEA
- C25F9.2: enables, IEA
- pola-1: enables, IEA; ISS PMID:9851916
- R04F11.3: contributes to, IBA
- pold-2: enables, IEA

Genes annotated directly: enables, IEA; IBA (8):
pold-1 pole-1 polg-1 polh-1 polk-1 polq-1 rev-1 rev-3

GO term: DNA-directed DNA polymerase activity
Catalysis of the reaction: deoxynucleoside triphosphate + DNA(n) = diphosphate + DNA(n+1); DNA-template-directed extension of the 3'-end of a DNA strand by one nucleotide at a time.
Identifier: GO:0003887
Parent terms: is a DNA polymerase activity
